# Pulmonary Cystic Fibrosis

Organism: Homo sapiens
Source: Enrichr library DisGeNET
Set type: genes associated with a disease
Resource: https://www.disgenet.org

Genes (42):
- ADRA1A (adrenoceptor alpha 1A)
- SERPINA13P (serpin family A member 13, pseudogene)
- MUC5AC (mucin 5AC, oligomeric mucus/gel-forming)
- CXCL5 (C-X-C motif chemokine ligand 5)
- TLR2 (toll like receptor 2)
- IL1B (interleukin 1 beta)
- SLC12A9 (solute carrier family 12 member 9)
- CXCL8 (C-X-C motif chemokine ligand 8)
- ADRA2B (adrenoceptor alpha 2B)
- IFRD1 (interferon related developmental regulator 1)
- ETV5 (ETS variant transcription factor 5)
- CFTR (CF transmembrane conductance regulator)
- LPAR2 (lysophosphatidic acid receptor 2)
- CYP2C19 (cytochrome P450 family 2 subfamily C member 19)
- CXCR2 (C-X-C motif chemokine receptor 2)
- CHI3L1 (chitinase 3 like 1)
- CXCR6 (C-X-C motif chemokine receptor 6)
- TLR5 (toll like receptor 5)
- SSTR4 (somatostatin receptor 4)
- GRK2 (G protein-coupled receptor kinase 2)
- TGFB1 (transforming growth factor beta 1)
- DCTN4 (dynactin subunit 4)
- CDKN1A (cyclin dependent kinase inhibitor 1A)
- EDNRA (endothelin receptor type A)
- TLE5 (TLE family member 5, transcriptional modulator)
- NOS3 (nitric oxide synthase 3)
- MBL3P (mannose-binding lectin family member 3, pseudogene)
- PPARG (peroxisome proliferator activated receptor gamma)
- ZFP36 (ZFP36 zinc finger CCCH-type)
- SCNN1B (sodium channel epithelial 1 subunit beta)
- GPR42 (G protein-coupled receptor 42)
- TLR1 (toll like receptor 1)
- CXCR1 (C-X-C motif chemokine receptor 1)
- SCNN1A (sodium channel epithelial 1 subunit alpha)
- MBL2 (mannose binding lectin 2)
- MPO (myeloperoxidase)
- BRS3 (bombesin receptor subtype 3)
- TNF (tumor necrosis factor)
- ACKR3 (atypical chemokine receptor 3)
- BPIFB1 (BPI fold containing family B member 1)
- TNFRSF1A (TNF receptor superfamily member 1A)
- SCNN1G (sodium channel epithelial 1 subunit gamma)
